# exon-exon junction complex disassembly

Organism: Xenopus laevis
Source: Gene Ontology annotations
Aspect: biological process
Evidence codes: IEA electronic annotation

The disaggregation of an exon-exon junction complex into its constituent components.

Genes annotated directly (2):
- pym1.L (PYM homolog 1, exon junction complex associated factor L homeolog): acts upstream of or within, IEA
- pym1.S (PYM homolog 1, exon junction complex associated factor S homeolog): acts upstream of or within, IEA

Identifier: GO:1903259
Synonyms: EJC disassembly
Parent terms: is a protein-containing complex disassembly
